# Shallow orbits

Organism: Homo sapiens
Source: Enrichr library DisGeNET
Set type: genes associated with a disease
Resource: https://www.disgenet.org

Genes (18):
- ADAMTS10 (ADAM metallopeptidase with thrombospondin type 1 motif 10)
- ESCO2 (establishment of sister chromatid cohesion N-acetyltransferase 2)
- FBN1 (fibrillin 1)
- FGFR1 (fibroblast growth factor receptor 1)
- FGFR2 (fibroblast growth factor receptor 2)
- FLNB (filamin B)
- HYMAI (hydatidiform mole associated and imprinted)
- KCNJ6 (potassium inwardly rectifying channel subfamily J member 6)
- MITF (melanocyte inducing transcription factor)
- NFIX (nuclear factor I X)
- P4HB (prolyl 4-hydroxylase subunit beta)
- PLAGL1 (PLAG1 like zinc finger 1)
- PLOD3 (procollagen-lysine,2-oxoglutarate 5-dioxygenase 3)
- SERPINH1 (serpin family H member 1)
- SETBP1 (SET binding protein 1)
- SHPK (sedoheptulokinase)
- SKI (SKI proto-oncogene)
- TWIST1 (twist family bHLH transcription factor 1)
